# isolated growth hormone deficiency type III

Organism: Rattus norvegicus
Source: Alliance of Genome Resources disease annotations
Evidence codes: IEA electronic annotation

An isolated growth hormone deficiency characterized by dwarfism, variable occurence of hypogammaglobulinemia, and a generally good response to growth hormone therapy that has material basis in mutation in the BTK gene on chromosome Xq22.1.

Associated genes (1):
- Btk (Bruton tyrosine kinase): implicated via orthology, IEA based on BTK (Hsa)

Identifier: DOID:0060875
Synonyms: congenital IGHD type III; congenital isolated GH deficiency type III; congenital isolated growth hormone deficiency type III; Fleisher syndrome; Growth Hormone Deficiency with Hypogammaglobulinemia; Hypogammaglobulinemia and Isolated Growth Hormone Deficiency, X-Linked
Parent terms: is a isolated growth hormone deficiency; is a X-linked recessive disease; is a agammaglobulinemia
